# interleukin-6 production (GO:0032635)

Organism: Mus musculus
Source: miEAA, GO Annotations indirect mature

microRNAs (66):
mmu-miR-466q, mmu-miR-489-3p, mmu-miR-130a-3p, mmu-miR-1839-5p, mmu-let-7e-5p, mmu-miR-3065-5p, mmu-miR-351-5p, mmu-miR-124-3p, mmu-miR-204-5p, mmu-miR-669m-3p, mmu-miR-466p-3p, mmu-miR-329-3p, mmu-miR-211-5p, mmu-miR-148b-3p, mmu-miR-362-3p, mmu-miR-425-5p, mmu-miR-466f-3p, mmu-miR-466m-3p, mmu-miR-19a-3p, mmu-miR-466i-3p, mmu-miR-1928, mmu-miR-5123, mmu-miR-1195, mmu-miR-203-3p, mmu-miR-210-3p,
mmu-miR-466o-3p, mmu-miR-26a-5p, mmu-miR-669c-3p, mmu-miR-323-3p, mmu-miR-466c-3p, mmu-miR-5135, mmu-miR-150-5p, mmu-miR-1199-5p, mmu-miR-301a-3p, mmu-miR-221-3p, mmu-miR-201-5p, mmu-miR-324-3p, mmu-miR-148a-3p, mmu-miR-96-5p, mmu-miR-19b-3p, mmu-miR-122-5p, mmu-miR-296-3p, mmu-miR-29a-3p, mmu-miR-152-3p, mmu-miR-298-5p, mmu-miR-672-3p, mmu-miR-3089-5p, mmu-miR-301b-3p, mmu-miR-130b-3p, mmu-miR-692,
mmu-miR-7b-5p, mmu-miR-3097-5p, mmu-miR-182-5p, mmu-miR-665-3p, mmu-miR-709, mmu-miR-1896, mmu-miR-1b-5p, mmu-miR-216b-5p, mmu-miR-31-5p, mmu-miR-27a-3p, mmu-miR-467f, mmu-miR-125b-5p, mmu-miR-15a-5p, mmu-miR-128-3p, mmu-miR-466b-3p, mmu-miR-222-3p
